GDP-mannose biosynthesis
Saccharomyces cerevisiae, YeastCyc, ConsensusPathDB

Genes (4):
- PSA1 (mannose-1-phosphate guanylyltransferase)
- PGI1 (glucose-6-phosphate isomerase)
- SEC53 (phosphomannomutase SEC53)
- PMI40 (mannose-6-phosphate isomerase PMI40)
